Organism: Staphylococcus aureus USA300
Source: iModulonDB, dataset staph_precise165
Method: independent component analysis of an RNA expression compendium
Expression variance explained: 0.18%

Member genes:
- USA300HOU_RS15675
- USA300HOU_RS15705
- USA300HOU_RS02405: hypothetical protein
- USA300HOU_RS04085: hypothetical protein
- USA300HOU_RS07830: hypothetical protein
- USA300HOU_RS09185: hypothetical protein
- USA300HOU_RS10830: hypothetical protein
- USA300HOU_RS11285: hypothetical protein
- USA300HOU_RS12840: hypothetical protein
- USA300HOU_RS13080: hypothetical protein

iModulon: SG_6 iModulon
Function: Single gene
Category: single_gene
